Organism: Homo sapiens
Source: miEAA, GO Annotations indirect mature

microRNAs (164):
hsa-miR-106a-5p, hsa-miR-106b-5p, hsa-miR-10b-5p, hsa-miR-1207-5p, hsa-miR-1225-3p, hsa-miR-1228-3p, hsa-miR-1233-5p, hsa-miR-124-3p, hsa-miR-1247-3p, hsa-miR-1249-5p, hsa-miR-125a-5p, hsa-miR-125b-1-3p, hsa-miR-125b-5p, hsa-miR-1264, hsa-miR-1285-3p, hsa-miR-1296-3p, hsa-miR-130b-3p, hsa-miR-1468-3p, hsa-miR-149-3p, hsa-miR-150-3p, hsa-miR-150-5p, hsa-miR-151a-5p, hsa-miR-155-3p, hsa-miR-15a-5p, hsa-miR-16-5p,
hsa-miR-17-5p, hsa-miR-185-5p, hsa-miR-18a-5p, hsa-miR-1909-3p, hsa-miR-193b-3p, hsa-miR-194-3p, hsa-miR-1972, hsa-miR-19a-3p, hsa-miR-19b-3p, hsa-miR-200a-3p, hsa-miR-20a-3p, hsa-miR-20a-5p, hsa-miR-20b-5p, hsa-miR-2110, hsa-miR-214-3p, hsa-miR-214-5p, hsa-miR-217-5p, hsa-miR-221-3p, hsa-miR-222-3p, hsa-miR-223-3p, hsa-miR-24-3p, hsa-miR-25-3p, hsa-miR-26a-1-3p, hsa-miR-27a-3p, hsa-miR-28-3p,
hsa-miR-28-5p, hsa-miR-300, hsa-miR-3065-5p, hsa-miR-30a-5p, hsa-miR-30b-5p, hsa-miR-30c-5p, hsa-miR-30d-5p, hsa-miR-30e-5p, hsa-miR-3165, hsa-miR-3191-5p, hsa-miR-324-5p, hsa-miR-329-3p, hsa-miR-330-3p, hsa-miR-34a-5p, hsa-miR-3529-3p, hsa-miR-3606-3p, hsa-miR-3609, hsa-miR-362-3p, hsa-miR-3688-3p, hsa-miR-375-3p, hsa-miR-377-3p, hsa-miR-4271, hsa-miR-4276, hsa-miR-4286, hsa-miR-4306,
hsa-miR-4434, hsa-miR-4510, hsa-miR-4516, hsa-miR-4531, hsa-miR-454-3p, hsa-miR-4635, hsa-miR-4644, hsa-miR-4650-5p, hsa-miR-4651, hsa-miR-4682, hsa-miR-4694-3p, hsa-miR-4697-3p, hsa-miR-4698, hsa-miR-4725-3p, hsa-miR-4728-5p, hsa-miR-4729, hsa-miR-4736, hsa-miR-4763-3p, hsa-miR-4795-5p, hsa-miR-4796-3p, hsa-miR-485-5p, hsa-miR-491-5p, hsa-miR-5003-5p, hsa-miR-504-5p, hsa-miR-505-5p,
hsa-miR-513a-3p, hsa-miR-513b-3p, hsa-miR-513c-3p, hsa-miR-518c-3p, hsa-miR-5193, hsa-miR-5196-3p, hsa-miR-5197-5p, hsa-miR-519a-3p, hsa-miR-519b-3p, hsa-miR-519c-3p, hsa-miR-519d-3p, hsa-miR-526b-3p, hsa-miR-548ah-5p, hsa-miR-548c-3p, hsa-miR-5579-5p, hsa-miR-5583-3p, hsa-miR-5587-3p, hsa-miR-5693, hsa-miR-5702, hsa-miR-5703, hsa-miR-584-5p, hsa-miR-605-3p, hsa-miR-605-5p, hsa-miR-608, hsa-miR-612,
hsa-miR-6127, hsa-miR-6129, hsa-miR-6130, hsa-miR-6133, hsa-miR-622, hsa-miR-638, hsa-miR-660-3p, hsa-miR-663a, hsa-miR-6722-3p, hsa-miR-6731-5p, hsa-miR-6749-3p, hsa-miR-6751-5p, hsa-miR-6752-5p, hsa-miR-6756-5p, hsa-miR-6760-5p, hsa-miR-6766-5p, hsa-miR-6778-5p, hsa-miR-6780b-5p, hsa-miR-6785-5p, hsa-miR-6797-5p, hsa-miR-6803-5p, hsa-miR-6807-3p, hsa-miR-6825-5p, hsa-miR-6835-5p, hsa-miR-6842-5p,
hsa-miR-6880-5p, hsa-miR-6882-5p, hsa-miR-6883-5p, hsa-miR-7110-5p, hsa-miR-7150, hsa-miR-8071, hsa-miR-8076, hsa-miR-8085, hsa-miR-8485, hsa-miR-92a-1-5p, hsa-miR-92a-2-5p, hsa-miR-93-5p, hsa-miR-937-5p, hsa-miR-98-5p

microRNA set: oligodendrocyte apoptotic process (GO:0097252)
